GO term: negative regulation of intracellular protein transport
Species: Drosophila melanogaster
Database: Gene Ontology annotations
Description: Any process that decreases the frequency, rate or extent of the directed movement of proteins within cells.
Identifier: GO:0090317
Parent terms: is a negative regulation of intracellular transport; is a regulation of intracellular protein transport; is a negative regulation of protein transport
Regulates: negatively regulates intracellular protein transport
Child terms with annotated genes: negative regulation of protein import into nucleus (3); negative regulation of protein export from nucleus (2)
Aspect: biological process
Evidence codes: IMP mutant phenotype

Genes annotated directly (1):
- rho (rhomboid): involved in, IMP PMID:17304216

Further genes annotated to more specific terms (5):
- wts (warts)
- S6kII (Ribosomal protein S6 kinase II)
- mbo (members only)
- Nup214 (Nucleoporin 214kD)
- rdx (roadkill)
